Organism: Mus musculus
Source: MSigDB 2026.2.Mm, tumour phenotype ontology

Members (10):
- Cdx2 (caudal type homeobox 2)
- Bub1b (BUB1B, mitotic checkpoint serine/threonine kinase)
- Fpr2 (formyl peptide receptor 2)
- Ptprt (protein tyrosine phosphatase receptor type T)
- Trp53inp1 (transformation related protein 53 inducible nuclear protein 1)
- Fem1a (fem 1 homolog a)
- Apc (APC, WNT signaling pathway regulator)
- Bap1 (Brca1 associated protein 1)
- Tlr2 (toll-like receptor 2)
- Sgo1 (shugoshin 1)

Gene set: MPT_INCREASED_COLON_TUMOR_INCIDENCE
greater than the expected number of neoplasms in the colon, usually in the form of a distinct mass, in a specific population in a given time period
Exact source: MP:0012436
